resistance to brefeldin A (part 2 of 2)
Schizosaccharomyces pombe, PomBase single-locus phenotype annotations

An increased chemical resistance phenotype observed in the vegetative growth phase of the life cycle in which cells grow in the presence of a higher concentration of brefeldin A than normal.

Identifier: FYPO:0000067
Synonyms: resistance to BFA; resistance to brefeldin A during vegetative growth; resistant to Brefeldin A
Parent terms: is a increased resistance to chemical during vegetative growth

Genes whose perturbation gives this phenotype, continued:
- reb1: reb1delta (deletion, cell growth assay) PMID:34984977; reb1delta (deletion, cell growth assay) PMID:24463365; reb1delta (deletion, cell growth assay) PMID:37787768
- rei1: rei1delta (deletion, cell growth assay) PMID:37787768
- rex1: rex1delta (deletion, cell growth assay) PMID:37787768
- rex3: rex3delta (deletion, cell growth assay) PMID:37787768
- rex4 (exoribonuclease Rex4): rex4delta (deletion, cell growth assay) PMID:37787768
- rga10: rga10delta (deletion, cell growth assay) PMID:37787768
- rga4: rga4delta (deletion, cell growth assay) PMID:37787768
- rho4: rho4delta (deletion, cell growth assay) PMID:37787768
- rhp41: rhp41delta (deletion, cell growth assay) PMID:37787768
- rit1: rit1delta (deletion, cell growth assay) PMID:37787768
- rmn1: rmn1delta (deletion, cell growth assay) PMID:37787768
- rmt3: rmt3delta (deletion, cell growth assay) PMID:37787768
- rnf10: rnf10delta (deletion, cell growth assay) PMID:37787768
- rnh1: rnh1delta (deletion, cell growth assay) PMID:37787768
- rnp24: rnp24delta (deletion, cell growth assay) PMID:37787768
- rns1: rns1delta (deletion, cell growth assay) PMID:37787768
- rpa12: rpa12delta (deletion, cell growth assay) PMID:37787768
- rpa34: rpa34delta (deletion, cell growth assay) PMID:37787768
- rpb9: rpb9delta (deletion, cell growth assay) PMID:37787768
- rpl1001: rpl1001delta (deletion, cell growth assay) PMID:37787768
- rpl1002: rpl1002delta (deletion, cell growth assay) PMID:37787768
- rpl102: rpl102delta (deletion, cell growth assay) PMID:37787768
- rpl1201: rpl1201delta (deletion, cell growth assay) PMID:37787768
- rpl1502: rpl1502delta (deletion, cell growth assay) PMID:37787768
- rpl1601: rpl1601delta (deletion, cell growth assay) PMID:37787768
- rpl1602: rpl1602delta (deletion, cell growth assay) PMID:37787768
- rpl1701: rpl1701delta (deletion, cell growth assay) PMID:37787768
- rpl1702: rpl1702delta (deletion, cell growth assay) PMID:37787768
- rpl1801: rpl1801delta (deletion, cell growth assay) PMID:37787768
- rpl1902: rpl1902delta (deletion, cell growth assay) PMID:37787768
- rpl2002: rpl2002delta (deletion, cell growth assay) PMID:37787768
- rpl2102 (60S ribosomal protein eL21): rpl2102delta (deletion, cell growth assay) PMID:37787768
- rpl2301: rpl2301delta (deletion, cell growth assay) PMID:37787768
- rpl2401: rpl2401delta (deletion, cell growth assay) PMID:37787768
- rpl2402: rpl2402delta (deletion, cell growth assay) PMID:37787768
- rpl2702: rpl2702delta (deletion, cell growth assay) PMID:37787768
- rpl2801: rpl2801delta (deletion, cell growth assay) PMID:37787768
- rpl2802: rpl2802delta (deletion, cell growth assay) PMID:37787768
- rpl29: rpl29delta (deletion, cell growth assay) PMID:37787768
- rpl3002: rpl3002delta (deletion, cell growth assay) PMID:37787768
- rpl302: rpl302delta (deletion, cell growth assay) PMID:37787768
- rpl3202: rpl3202delta (deletion, cell growth assay) PMID:34984977; rpl3202delta (deletion, cell growth assay) PMID:37787768
- rpl3402: rpl3402delta (deletion, cell growth assay) PMID:37787768
- rpl35A02: rpl35A02delta (deletion, cell growth assay) PMID:37787768
- rpl3601: rpl3601delta (deletion, cell growth assay) PMID:37787768
- rpl3602: rpl3602delta (deletion, cell growth assay) PMID:37787768
- rpl3702: rpl3702delta (deletion, cell growth assay) PMID:37787768
- rpl3703: rpl3703delta (deletion, cell growth assay) PMID:37787768
- rpl3801: rpl3801delta (deletion, cell growth assay) PMID:37787768
- rpl39: rpl39delta (deletion, cell growth assay) PMID:37787768
- rpl401: rpl401delta (deletion, cell growth assay) PMID:37787768
- rpl4102: rpl4102delta (deletion, cell growth assay) PMID:37787768
- rpl4301: rpl4301delta (deletion, cell growth assay) PMID:37787768
- rpl4302: rpl4302delta (deletion, cell growth assay) PMID:37787768
- rpl502 (60S ribosomal protein L5): rpl502delta (deletion, cell growth assay) PMID:37787768
- rpl6 (60S ribosomal protein eL6): rpl6delta (deletion, cell growth assay) PMID:37787768
- rpl702: rpl702delta (deletion, cell growth assay) PMID:37787768
- rpl803: rpl803delta (deletion, cell growth assay) PMID:37787768
- rpl901: rpl901delta (deletion, cell growth assay) PMID:37787768
- rpn10: rpn10delta (deletion, cell growth assay) PMID:37787768
- rpn11: rpn11+ (wild_type, Overexpression, cell growth assay) PMID:9532803; mts5-1 (unknown, Not assayed or wild type, cell growth assay) PMID:23209828
- rpn12 (proteasome regulatory particle lid subunit RPN12): mts3-1 (unknown, Not assayed or wild type, cell growth assay) PMID:23209828
- rpn9: mts1-1 (unknown, Not assayed or wild type, cell growth assay) PMID:23209828
- rpp101: rpp101delta (deletion, cell growth assay) PMID:37787768
- rpp102 (ribosomal protein P1): rpp102delta (deletion, cell growth assay) PMID:37787768
- rpp103: rpp103delta (deletion, cell growth assay) PMID:37787768
- rpp201: rpp201delta (deletion, cell growth assay) PMID:37787768
- rpp202: rpp202delta (deletion, cell growth assay) PMID:37787768
- rpp203 (ribosomal protein P2): rpp203delta (deletion, cell growth assay) PMID:37787768
- rps001 (40S ribosomal protein uS2): rps001delta (deletion, cell growth assay) PMID:37787768
- rps002 (40S ribosomal protein S0B): rps002delta (deletion, cell growth assay) PMID:37787768
- rps1001: rps1001delta (deletion, cell growth assay) PMID:37787768
- rps1002 (40S ribosomal protein eS10): rps1002delta (deletion, cell growth assay) PMID:37787768
- rps101: rps101delta (deletion, cell growth assay) PMID:37787768
- rps1401: rps1401delta (deletion, cell growth assay) PMID:37787768
- rps1501 (40S ribosomal protein uS19): rps1501delta (deletion, cell growth assay) PMID:37787768
- rps1502: rps1502delta (deletion, cell growth assay) PMID:37787768
- rps1701: rps1701delta (deletion, cell growth assay) PMID:37787768
- rps1902 (40S ribosomal protein eS19): rps1902delta (deletion, cell growth assay) PMID:37787768
- rps2202: rps2202delta (deletion, cell growth assay) PMID:37787768
- rps2401 (40S ribosomal protein eS24): rps2401delta (deletion, cell growth assay) PMID:37787768
- rps2402: rps2402delta (deletion, cell growth assay) PMID:34984977
- rps2601: rps2601delta (deletion, cell growth assay) PMID:37787768
- rps2801: rps2801delta (deletion, cell growth assay) PMID:37787768
- rps3002: rps3002delta (deletion, cell growth assay) PMID:37787768
- rps402 (40S ribosomal protein eS4): rps402delta (deletion, cell growth assay) PMID:37787768
- rps403: rps403delta (deletion, cell growth assay) PMID:37787768
- rps502: rps502delta (deletion, cell growth assay) PMID:37787768
- rps801: rps801delta (deletion, cell growth assay) PMID:37787768
- rps902: rps902delta (deletion, cell growth assay) PMID:37787768
- rpt2: mts2-1 (unknown, Not assayed or wild type, cell growth assay) PMID:23209828
- rqt2: rqt2delta (deletion, cell growth assay) PMID:37787768
- rqt3 (CUE domain-containing protein Cue3): rqt3delta (deletion, cell growth assay) PMID:37787768
- rrp8: rrp8delta (deletion, cell growth assay) PMID:37787768
- rsc1: rsc1delta (deletion, cell growth assay) PMID:18622392
- rsc4: rsc4delta (deletion, cell growth assay) PMID:37787768; rsc4delta (deletion, cell growth assay) PMID:18622392
- rtr1: rtr1delta (deletion, cell growth assay) PMID:37787768
- rum1: rum1delta (deletion, cell growth assay) PMID:37787768
- sac32: sac32delta (deletion, cell growth assay) PMID:37787768
- saf1: saf1delta (deletion, cell growth assay) PMID:37787768
- saf4: saf4delta (deletion, cell growth assay) PMID:37787768
- sck1: sck1delta (deletion, cell growth assay) PMID:37787768
- sck2: sck2delta (deletion, cell growth assay) PMID:34984977
- scn3: scn3delta (deletion, cell growth assay) PMID:37787768
- scs2: scs2delta (deletion, cell growth assay) PMID:37787768
- sdc1: sdc1delta (deletion, cell growth assay) PMID:37787768
- sdh1: sdh1delta (deletion, cell growth assay) PMID:34984977; sdh1delta (deletion, cell growth assay) PMID:37787768
- sdh2: sdh2delta (deletion, cell growth assay) PMID:37787768
- sdh3: sdh3delta (deletion, cell growth assay) PMID:37787768
- sdj1: sdj1delta (deletion, cell growth assay) PMID:37787768
- sds21: sds21delta (deletion, cell growth assay) PMID:37787768
- sds23: sds23delta (deletion, cell growth assay) PMID:37787768
- sdu1: sdu1delta (deletion, cell growth assay) PMID:37787768
- sen1: sen1delta (deletion, cell growth assay) PMID:37787768
- ser2 (phosphoserine phosphatase Ser2): ser2delta (deletion, cell growth assay) PMID:37787768
- set1: set1delta (deletion, cell growth assay) PMID:37787768
- set10: set10delta (deletion, cell growth assay) PMID:37787768
- set9: set9delta (deletion, cell growth assay) PMID:37787768
- sey1: sey1delta (deletion, cell growth assay) PMID:37787768
- sgt2: sgt2delta (deletion, cell growth assay) PMID:37787768
- shd1: shd1delta (deletion, cell growth assay) PMID:37787768
- shg1: shg1delta (deletion, cell growth assay) PMID:37787768
- shm2: shm2delta (deletion, cell growth assay) PMID:37787768
- sif2: sif2delta (deletion, cell growth assay) PMID:37787768
- sif3: sif3delta (deletion, cell growth assay) PMID:37787768
- sim3: sim3delta (deletion, cell growth assay) PMID:37787768
- siw14: siw14delta (deletion, cell growth assay) PMID:37787768
- ski2: ski2delta (deletion, cell growth assay) PMID:37787768
- ski3: ski3delta (deletion, cell growth assay) PMID:37787768
- sks2: sks2delta (deletion, cell growth assay) PMID:37787768
- sla1: sla1delta (deletion, cell growth assay) PMID:37787768
- slc1: slc1delta (deletion, cell growth assay) PMID:37787768
- sle1: sle1delta (deletion, cell growth assay) PMID:37787768
- slf1 (protein Slf1): slf1delta (deletion, cell growth assay) PMID:37787768
- slm9 (histone H3.3-H4 chaperone, HIR complex WD repeat subunit Hip2): slm9delta (deletion, cell growth assay) PMID:37787768
- slr1: slr1delta (deletion, cell growth assay) PMID:37787768
- snf30: snf30delta (deletion, cell growth assay) PMID:37787768
- snr1: snr1delta (deletion, cell growth assay) PMID:37787768
- snx3: snx3delta (deletion, cell growth assay) PMID:37787768
- sod1: sod1delta (deletion, cell growth assay) PMID:37787768
- spc19 (DASH complex subunit Spc19): spc19delta (deletion, cell growth assay) PMID:37787768
- spd1: spd1delta (deletion, cell growth assay) PMID:37787768
- spn1: spn1delta (deletion, cell growth assay) PMID:37787768
- spn3: spn3delta (deletion, cell growth assay) PMID:37787768
- spn4: spn4delta (deletion, cell growth assay) PMID:37787768
- spo5: spo5delta (deletion, cell growth assay) PMID:37787768
- spo9: spo9delta (deletion, cell growth assay) PMID:37787768
- SPOM_SPAC1002.07C: sat1delta (deletion, cell growth assay) PMID:37787768
- SPOM_SPAC1039.07C: SPAC1039.07cdelta (deletion, cell growth assay) PMID:37787768
- SPOM_SPAC1039.08: soa1delta (deletion, cell growth assay) PMID:37787768
- SPOM_SPAC1071.09C: djc9delta (deletion, cell growth assay) PMID:34984977; djc9delta (deletion, cell growth assay) PMID:37787768
- SPOM_SPAC12B10.01C: hul6delta (deletion, cell growth assay) PMID:37787768
- SPOM_SPAC16A10.03C: SPAC16A10.03cdelta (deletion, cell growth assay) PMID:37787768
- SPOM_SPAC17A5.19: SPAC17A5.19delta (deletion, cell growth assay) PMID:37787768
- SPOM_SPAC18B11.11: SPAC18B11.11delta (deletion, cell growth assay) PMID:37787768
- SPOM_SPAC18G6.13: eas1delta (deletion, cell growth assay) PMID:37787768
- SPOM_SPAC1952.06C: SPAC1952.06cdelta (deletion, cell growth assay) PMID:37787768
- SPOM_SPAC1952.10C: SPAC1952.10cdelta (deletion, cell growth assay) PMID:37787768
- SPOM_SPAC19G12.09: SPAC19G12.09delta (deletion, cell growth assay) PMID:37787768
- SPOM_SPAC1B1.02C: SPAC1B1.02cdelta (deletion, cell growth assay) PMID:37787768
- SPOM_SPAC1B3.06C: SPAC1B3.06cdelta (deletion, cell growth assay) PMID:37787768
- SPOM_SPAC1B3.08: SPAC1B3.08delta (deletion, cell growth assay) PMID:37787768
- SPOM_SPAC20G8.02: SPAC20G8.02delta (deletion, cell growth assay) PMID:37787768
- SPOM_SPAC212.02: SPAC212.02delta (deletion, cell growth assay) PMID:37787768
- SPOM_SPAC24H6.08: SPAC24H6.08delta (deletion, cell growth assay) PMID:37787768
- SPOM_SPAC29E6.07: SPAC29E6.07delta (deletion, cell growth assay) PMID:37787768
- SPOM_SPAC31G5.21: SPAC31G5.21delta (deletion, cell growth assay) PMID:37787768
- SPOM_SPAC3C7.04 (transcription factor): SPAC3C7.04delta (deletion, cell growth assay) PMID:37787768
- SPOM_SPAC513.02: SPAC513.02delta (deletion, cell growth assay) PMID:37787768
- SPOM_SPAC521.03: SPAC521.03delta (deletion, cell growth assay) PMID:34984977; SPAC521.03delta (deletion, cell growth assay) PMID:37787768
- SPOM_SPAC56F8.12: SPAC56F8.12delta (deletion, cell growth assay) PMID:37787768
- SPOM_SPAC57A10.07 (uncharacterized protein): SPAC57A10.07delta (deletion, cell growth assay) PMID:37787768
- SPOM_SPAC607.02C: SPAC607.02cdelta (deletion, cell growth assay) PMID:37787768
- SPOM_SPAC644.13C: yip4delta (deletion, cell growth assay) PMID:37787768
- SPOM_SPAC688.03C: SPAC688.03cdelta (deletion, cell growth assay) PMID:37787768
- SPOM_SPAC694.02 (DDL60-like DEAD/DEAH box helicase): SPAC694.02delta (deletion, cell growth assay) PMID:37787768
- SPOM_SPAC694.04C: myg1delta (deletion, cell growth assay) PMID:37787768
- SPOM_SPAC6F6.04C: SPAC6F6.04cdelta (deletion, cell growth assay) PMID:37787768
- SPOM_SPAC7D4.08: SPAC7D4.08delta (deletion, cell growth assay) PMID:37787768
- SPOM_SPAC824.03C: SPAC824.03cdelta (deletion, cell growth assay) PMID:37787768
- SPOM_SPAC8F11.08C: SPAC8F11.08cdelta (deletion, cell growth assay) PMID:37787768
- SPOM_SPAC9.07C: SPAC9.07cdelta (deletion, cell growth assay) PMID:37787768
- SPOM_SPAC926.06C: SPAC926.06cdelta (deletion, cell growth assay) PMID:37787768
- SPOM_SPAC977.06: SPAC977.06delta (deletion, cell growth assay) PMID:37787768
- SPOM_SPAC9E9.15: SPAC9E9.15delta (deletion, cell growth assay) PMID:37787768
- SPOM_SPAC9G1.08C: phi1delta (deletion, cell growth assay) PMID:37787768
- SPOM_SPACUNK4.15: SPACUNK4.15delta (deletion, cell growth assay) PMID:37787768
- SPOM_SPAP14E8.05C: SPAP14E8.05cdelta (deletion, cell growth assay) PMID:37787768
- SPOM_SPAP27G11.14C: SPAP27G11.14cdelta (deletion, cell growth assay) PMID:37787768
- SPOM_SPAPB2B4.07: SPAPB2B4.07delta (deletion, cell growth assay) PMID:37787768
- SPOM_SPBC11C11.06C (uncharacterized protein): mom14delta (deletion, cell growth assay) PMID:37787768
- SPOM_SPBC1271.05C: SPBC1271.05cdelta (deletion, cell growth assay) PMID:37787768
- SPOM_SPBC1348.07: SPBC1348.07delta (deletion, cell growth assay) PMID:37787768
- SPOM_SPBC13E7.07: SPBC13E7.07delta (deletion, cell growth assay) PMID:37787768
- SPOM_SPBC1604.03C: SPBC1604.03cdelta (deletion, cell growth assay) PMID:37787768
- SPOM_SPBC1604.04: SPBC1604.04delta (deletion, cell growth assay) PMID:37787768
- SPOM_SPBC1604.12: SPBC1604.12delta (deletion, cell growth assay) PMID:37787768
- SPOM_SPBC1685.04: SPBC1685.04delta (deletion, cell growth assay) PMID:37787768
- SPOM_SPBC16C6.01C (lysine methyltransferase): SPBC16C6.01cdelta (deletion, cell growth assay) PMID:37787768
- SPOM_SPBC16H5.08C: SPBC16H5.08cdelta (deletion, cell growth assay) PMID:37787768
- SPOM_SPBC16H5.12C: SPBC16H5.12cdelta (deletion, cell growth assay) PMID:37787768
- SPOM_SPBC1773.13: SPBC1773.13delta (deletion, cell growth assay) PMID:37787768
- SPOM_SPBC17A3.05C: SPBC17A3.05cdelta (deletion, cell growth assay) PMID:37787768
- SPOM_SPBC216.03: SPBC216.03delta (deletion, cell growth assay) PMID:37787768
- SPOM_SPBC21B10.15: SPBC21B10.15delta (deletion, cell growth assay) PMID:37787768
- SPOM_SPBC21C3.14C: SPBC21C3.14cdelta (deletion, cell growth assay) PMID:37787768
- SPOM_SPBC23G7.13C: SPBC23G7.13cdelta (deletion, cell growth assay) PMID:37787768
- SPOM_SPBC23G7.14: SPBC23G7.14delta (deletion, cell growth assay) PMID:37787768
- SPOM_SPBC2G5.01: SPBC2G5.01delta (deletion, cell growth assay) PMID:37787768
- SPOM_SPBC337.11: SPBC337.11delta (deletion, cell growth assay) PMID:37787768
- SPOM_SPBC36.02C: SPBC36.02cdelta (deletion, cell growth assay) PMID:37787768
- SPOM_SPBC3B8.08: SPBC3B8.08delta (deletion, cell growth assay) PMID:37787768
- SPOM_SPBC530.11C: SPBC530.11cdelta (deletion, cell growth assay) PMID:37787768
- SPOM_SPBC557.02C: SPBC557.02cdelta (deletion, cell growth assay) PMID:37787768
- SPOM_SPBC56F2.05C: SPBC56F2.05cdelta (deletion, cell growth assay) PMID:37787768
- SPOM_SPBC577.03C: nat9delta (deletion, cell growth assay) PMID:37787768
- SPOM_SPBC577.11: SPBC577.11delta (deletion, cell growth assay) PMID:37787768
- SPOM_SPBC713.09: SPBC713.09delta (deletion, cell growth assay) PMID:37787768
- SPOM_SPBC9B6.11C: SPBC9B6.11cdelta (deletion, cell growth assay) PMID:37787768
- SPOM_SPBP23A10.11C: SPBP23A10.11cdelta (deletion, cell growth assay) PMID:37787768
- SPOM_SPBP35G2.04C: SPBP35G2.04cdelta (deletion, cell growth assay) PMID:37787768
- SPOM_SPBP35G2.17: SPBP35G2.17delta (deletion, cell growth assay) PMID:37787768
- SPOM_SPCC1259.16: SPCC1259.16delta (deletion, cell growth assay) PMID:37787768
- SPOM_SPCC126.08C: SPCC126.08cdelta (deletion, cell growth assay) PMID:37787768
- SPOM_SPCC1393.12: SPCC1393.12delta (deletion, cell growth assay) PMID:37787768
- SPOM_SPCC1620.12C: SPCC1620.12cdelta (deletion, cell growth assay) PMID:37787768
- SPOM_SPCC18.10: SPCC18.10delta (deletion, cell growth assay) PMID:37787768
- SPOM_SPCC18.17C (proteasome non-ATPase regulatory subunit): hsm3delta (deletion, cell growth assay) PMID:37787768
- SPOM_SPCC1840.07C: SPCC1840.07cdelta (deletion, cell growth assay) PMID:37787768
- SPOM_SPCC24B10.18: SPCC24B10.18delta (deletion, cell growth assay) PMID:37787768
- SPOM_SPCC320.06: SPCC320.06delta (deletion, cell growth assay) PMID:37787768
- SPOM_SPCC330.19C (uncharacterized protein): SPCC330.19cdelta (deletion, cell growth assay) PMID:37787768
- SPOM_SPCC4B3.06C: SPCC4B3.06cdelta (deletion, cell growth assay) PMID:37787768
- SPOM_SPCC4B3.13: SPCC4B3.13delta (deletion, cell growth assay) PMID:37787768
- SPOM_SPCC4G3.03: SPCC4G3.03delta (deletion, cell growth assay) PMID:37787768
- SPOM_SPCC4G3.12C (ubiquitin-protein ligase E3): SPCC4G3.12cdelta (deletion, cell growth assay) PMID:37787768
- SPOM_SPCC584.13: SPCC584.13delta (deletion, cell growth assay) PMID:37787768
- SPOM_SPCC613.02: SPCC613.02delta (deletion, cell growth assay) PMID:37787768
- SPOM_SPCC613.03: ssp120delta (deletion, cell growth assay) PMID:37787768
- SPOM_SPCC622.15C: SPCC622.15cdelta (deletion, cell growth assay) PMID:37787768
- SPOM_SPCC63.06: wdr89delta (deletion, cell growth assay) PMID:37787768
- SPOM_SPCC645.12C: SPCC645.12cdelta (deletion, cell growth assay) PMID:37787768
- SPOM_SPCC663.09C: SPCC663.09cdelta (deletion, cell growth assay) PMID:37787768
- SPOM_SPCC736.02: SPCC736.02delta (deletion, cell growth assay) PMID:37787768
- SPOM_SPCC757.02C: SPCC757.02cdelta (deletion, cell growth assay) PMID:37787768
- SPOM_SPCC794.15: SPCC794.15delta (deletion, cell growth assay) PMID:37787768
- SPOM_SPNCRNA.1154: SPNCRNA.1154delta (deletion, cell growth assay) PMID:34984977
- SPOM_SPNCRNA.1234: SPNCRNA.1234delta (deletion, cell growth assay) PMID:34984977
- SPOM_SPNCRNA.1670: SPNCRNA.1670delta (deletion, cell growth assay) PMID:34984977
- SPOM_SPNCRNA.189: SPNCRNA.189delta (deletion, cell growth assay) PMID:34984977
- SPOM_SPNCRNA.738: SPNCRNA.738delta (deletion, cell growth assay) PMID:34984977; SPNCRNA.738+ (wild_type, Overexpression, cell growth assay) PMID:34984977
- SPOM_SPNCRNA.90: SPNCRNA.90+ (wild_type, Overexpression, cell growth assay) PMID:34984977
- SPOM_SPNCRNA.941: SPNCRNA.236delta145-922 (partial_nucleotide_deletion, cell growth assay) PMID:34984977
- SPOM_SPNCRNA.942: SPNCRNA.942delta (deletion, cell growth assay) PMID:34984977
- SPOM_SPNCRNA.989: SPNCRNA.989delta (deletion, cell growth assay) PMID:34984977
- spt6: spt6delta (deletion, cell growth assay) PMID:37787768
- sqs1: sqs1delta (deletion, cell growth assay) PMID:37787768
- srk1: srk1delta (deletion, cell growth assay) PMID:37787768
- sro1: sro1delta (deletion, cell growth assay) PMID:37787768
- srp1: srp1delta (deletion, cell growth assay) PMID:37787768
- ssl1: ssl1delta (deletion, cell growth assay) PMID:37787768
- ssp2: ssp2delta (deletion, cell growth assay) PMID:37787768
- sst2: sst2delta (deletion, cell growth assay) PMID:37787768
- sst6: sst6delta (deletion, cell growth assay) PMID:37787768
- ste24: ste24delta (deletion, cell growth assay) PMID:37787768
- stm1: stm1delta (deletion, cell growth assay) PMID:37787768
- sts5: sts5delta (deletion, cell growth assay) PMID:37787768
- sur2: sur2delta (deletion, cell growth assay) PMID:37787768
- swc2: swc2delta (deletion, cell growth assay) PMID:37787768
- swc3: swc3delta (deletion, cell growth assay) PMID:37787768
- swc5: swc5delta (deletion, cell growth assay) PMID:37787768
- swd1: swd1delta (deletion, cell growth assay) PMID:37787768
- swr1: swr1delta (deletion, cell growth assay) PMID:37787768
- sxa1: sxa1delta (deletion, cell growth assay) PMID:37787768
- sym1: sym1delta (deletion, cell growth assay) PMID:37787768
- syt22: syt22delta (deletion, cell growth assay) PMID:37787768
- tam5: tam5delta (deletion, cell growth assay) PMID:37787768
- tam8: tam8delta (deletion, cell growth assay) PMID:37787768
- tbc13 (GTPase-activating protein): tbc13delta (deletion, cell growth assay) PMID:37787768
- tea1: tea1delta (deletion, cell growth assay) PMID:37787768
- tea2: tea2delta (deletion, cell growth assay) PMID:37787768
- tea4: tea4delta (deletion, cell growth assay) PMID:37787768
- tea5 (serine/threonine protein kinase Ppk2): tea5delta (deletion, cell growth assay) PMID:37787768
- ted1: ted1delta (deletion, cell growth assay) PMID:37787768
- tef101: tef101delta (deletion, cell growth assay) PMID:37787768
- tef103: tef103delta (deletion, cell growth assay) PMID:37787768
- thc1: thc1delta (deletion, cell growth assay) PMID:37787768
- tho3: tho3delta (deletion, cell growth assay) PMID:37787768
- tho7: tho7delta (deletion, cell growth assay) PMID:37787768
- tif213: tif213delta (deletion, cell growth assay) PMID:37787768
- tim18: sdh4delta (deletion, cell growth assay) PMID:24463365
- tim8: tim8delta (deletion, cell growth assay) PMID:37787768
- tip1: tip1delta (deletion, cell growth assay) PMID:37787768
- tip41: tip41delta (deletion, cell growth assay) PMID:37787768
- tlc4: tlc4delta (deletion, cell growth assay) PMID:37787768
- tls1 (splicing factor Tls1): tls1delta (deletion, cell growth assay) PMID:37787768
- tma22: tma22delta (deletion, cell growth assay) PMID:37787768
- tom6: tom6delta (deletion, cell growth assay) PMID:37787768
- tom7: tom7delta (deletion, cell growth assay) PMID:37787768
- trk1: trk1delta (deletion, cell growth assay) PMID:37787768
- trm1: trm1delta (deletion, cell growth assay) PMID:37787768
- trm140 (tRNA (cytosine) methyltransferase): trm140delta (deletion, cell growth assay) PMID:37787768
- trm401: trm401delta (deletion, cell growth assay) PMID:37787768
- trm61: trm61delta (deletion, cell growth assay) PMID:37787768
- trr1: caf4-83 (unknown, Not assayed or wild type, cell growth assay) PMID:9894913
- trs130: trs130delta (deletion, cell growth assay) PMID:37787768
- trx1: trx1delta (deletion, cell growth assay) PMID:37787768
- tsc1: tsc1delta (deletion, cell growth assay) PMID:37787768
- tsc2: tsc2delta (deletion, cell growth assay) PMID:37787768
- tsr401 (20S rRNA accumulation protein 4): tsr401delta (deletion, cell growth assay) PMID:37787768
- tup11: tup11delta (deletion, cell growth assay) PMID:37787768
- tvp23: tvp23delta (deletion, cell growth assay) PMID:37787768
- txc1: txc1delta (deletion, cell growth assay) PMID:37787768
- ubc6: ubc6delta (deletion, cell growth assay) PMID:37787768
- ubi1: ubi1delta (deletion, cell growth assay) PMID:37787768
- ubi2: ubi2delta (deletion, cell growth assay) PMID:37787768
- ubi5: ubi5delta (deletion, cell growth assay) PMID:37787768
- ubp14: ubp14delta (deletion, cell growth assay) PMID:37787768
- ubp15: ubp15delta (deletion, cell growth assay) PMID:37787768
- ubp6: ubp6delta (deletion, cell growth assay) PMID:37787768
- ubp9: ubp9delta (deletion, cell growth assay) PMID:37787768
- ubr11: ubr11delta (deletion, cell growth assay) PMID:37787768
- uch2: uch2delta (deletion, cell growth assay) PMID:37787768
- ucp6 (UBA domain protein Ucp6): ucp6delta (deletion, cell growth assay) PMID:37787768
- ufd2: ufd2delta (deletion, cell growth assay) PMID:37787768
- ulp2: ulp2delta (deletion, cell growth assay) PMID:37787768
- upf1 (ATP-dependent RNA helicase Upf1): upf1delta (deletion, cell growth assay) PMID:37787768
- upf3: upf3delta (deletion, cell growth assay) PMID:37787768
- uro1: uro1delta (deletion, cell growth assay) PMID:37787768
- utp16: utp16delta (deletion, cell growth assay) PMID:37787768
- uve1: uve1delta (deletion, cell growth assay) PMID:37787768
- uvi15: uvi15delta (deletion, cell growth assay) PMID:37787768
- vac8: vac8delta (deletion, cell growth assay) PMID:37787768
- vcx1: vcx1delta (deletion, cell growth assay) PMID:37787768
- vms1: vms1delta (deletion, cell growth assay) PMID:37787768
- vps11: vps11delta (deletion, cell growth assay) PMID:37787768
- vps24: vps24delta (deletion, cell growth assay) PMID:37787768
- vps26: vps26delta (deletion, cell growth assay) PMID:37787768
- vps28: vps28delta (deletion, cell growth assay) PMID:37787768
- vps29: vps29delta (deletion, cell growth assay) PMID:37787768
- vps3: vps3delta (deletion, cell growth assay) PMID:37787768
- vps4: vps4delta (deletion, cell growth assay) PMID:37787768
- vps5 (retromer complex subunit Vps5): vps5delta (deletion, cell growth assay) PMID:37787768
- vps71: vps71delta (deletion, cell growth assay) PMID:37787768
- vps8: vps8delta (deletion, cell growth assay) PMID:37787768
- wdr7: wdr7delta (deletion, cell growth assay) PMID:37787768
- wdr83: wdr83delta (deletion, cell growth assay) PMID:37787768
- wos2: wos2delta (deletion, cell growth assay) PMID:37787768
- wss1: wss1delta (deletion, cell growth assay) PMID:37787768
- wtf23: wtf23delta (deletion, cell growth assay) PMID:37787768
- xap5: xap5delta (deletion, cell growth assay) PMID:37787768
- xks1: xks1delta (deletion, cell growth assay) PMID:37787768
- yip5: yip5delta (deletion, cell growth assay) PMID:37787768
- ypt71: ypt71delta (deletion, cell growth assay) PMID:37787768
- zip2: zip2delta (deletion, cell growth assay) PMID:37787768
- zrg17 (Zn(2+) transporter Zrg17): zrg17delta (deletion, cell growth assay) PMID:37787768
